Gene group: Tudor domain containing (TDRD)
Species: Homo sapiens
Database: HGNC gene groups
Description: References: PMID:24035451.
Identifier: HGNC group 780

Members (37):
- SPIN2A (spindlin family member 2A)
- TDRD5 (tudor domain containing 5)
- TDRD7 (tudor domain containing 7)
- MTF2 (metal response element binding transcription factor 2)
- TP53BP1 (tumor protein p53 binding protein 1)
- SETDB1 (SET domain bifurcated histone lysine methyltransferase 1)
- TDRD12 (tudor domain containing 12)
- SPIN4 (spindlin family member 4)
- SPIN2B (spindlin family member 2B)
- TDRD6 (tudor domain containing 6)
- SGF29 (SAGA complex associated factor 29)
- TDRD9 (tudor domain containing 9)
- SPIN3 (spindlin family member 3)
- TDRD3 (tudor domain containing 3)
- KDM4C (lysine demethylase 4C)
- PHF1 (PHD finger protein 1)
- SPIN1 (spindlin 1)
- TDRD1 (tudor domain containing 1)
- ALG13 (ALG13 UDP-N-acetylglucosaminyltransferase subunit)
- PHF20L1 (PHD finger protein 20 like 1)
- UHRF2 (ubiquitin like with PHD and ring finger domains 2)
- LBR (lamin B receptor)
- SMN1 (survival of motor neuron 1, telomeric)
- PHF19 (PHD finger protein 19)
- KDM4A (lysine demethylase 4A)
- UHRF1 (ubiquitin like with PHD and ring finger domains 1)
- PHF20 (PHD finger protein 20)
- RNF17 (ring finger protein 17)
- KDM4B (lysine demethylase 4B)
- SND1 (staphylococcal nuclease and tudor domain containing 1)
- SMN2 (survival of motor neuron 2, centromeric)
- STK31 (serine/threonine kinase 31)
- TDRD15 (tudor domain containing 15)
- SMNDC1 (survival motor neuron domain containing 1)
- TDRD10 (tudor domain containing 10)
- TDRKH (tudor and KH domain containing)
- AKAP1 (A-kinase anchoring protein 1)
